Gene set: Azoospermia
Species: Homo sapiens
Database: Enrichr library GeDiPNet 2023
Set type: genes associated with a disease
Resource: http://gedipnet.bicnirrh.res.in/

Genes (96):
- ADGRG2 (adhesion G protein-coupled receptor G2)
- ALB (albumin)
- ANK1 (ankyrin 1)
- ANOS1 (anosmin 1)
- AR (androgen receptor)
- BCL10 (BCL10 immune signaling adaptor)
- BCL2 (BCL2 apoptosis regulator)
- BLM (BLM RecQ like helicase)
- BMP2 (bone morphogenetic protein 2)
- BPY2 (basic charge Y-linked 2)
- BRCA1 (BRCA1 DNA repair associated)
- BRCA2 (BRCA2 DNA repair associated)
- BRIP1 (BRCA1 interacting DNA helicase 1)
- CATSPER2 (cation channel sperm associated 2)
- CDY1 (chromodomain Y-linked 1)
- CDY2A (chromodomain Y-linked 2A)
- CEP19 (centrosomal protein 19)
- CFTR (CF transmembrane conductance regulator)
- DAZ1 (deleted in azoospermia 1)
- DAZ2 (deleted in azoospermia 2)
- DAZ3 (deleted in azoospermia 3)
- DDX3Y (DEAD-box helicase 3 Y-linked)
- DMRT3 (doublesex and mab-3 related transcription factor 3)
- DNAH9 (dynein axonemal heavy chain 9)
- ERCC4 (ERCC excision repair 4, endonuclease catalytic subunit)
- FANCA (FA complementation group A)
- FANCB (FA complementation group B)
- FANCC (FA complementation group C)
- FANCD2 (FA complementation group D2)
- FANCE (FA complementation group E)
- FANCF (FA complementation group F)
- FANCG (FA complementation group G)
- FANCI (FA complementation group I)
- FANCL (FA complementation group L)
- FANCM (FA complementation group M)
- FGFR3 (fibroblast growth factor receptor 3)
- FSHB (follicle stimulating hormone subunit beta)
- GATA4 (GATA binding protein 4)
- HFE (homeostatic iron regulator)
- HJV (hemojuvelin BMP co-receptor)
- HSFY1 (heat shock transcription factor Y-linked 1)
- KDM5D (lysine demethylase 5D)
- KISS1R (KISS1 receptor)
- KIT (KIT proto-oncogene, receptor tyrosine kinase)
- MAD2L2 (mitotic arrest deficient 2 like 2)
- MAP3K1 (mitogen-activated protein kinase kinase kinase 1)
- MC2R (melanocortin 2 receptor)
- MCM8 (minichromosome maintenance 8 homologous recombination repair factor)
- MEIOB (meiosis specific with OB-fold)
- MIR506 (microRNA 506)
- MRAP (melanocortin 2 receptor accessory protein)
- NANOS1 (nanos C2HC-type zinc finger 1)
- NNT (nicotinamide nucleotide transhydrogenase)
- NR0B1 (nuclear receptor subfamily 0 group B member 1)
- NR5A1 (nuclear receptor subfamily 5 group A member 1)
- OCRL (OCRL inositol polyphosphate-5-phosphatase)
- PALB2 (partner and localizer of BRCA2)
- PLCH2 (phospholipase C eta 2)
- PRY (PTPN13 like Y-linked)
- PRY2 (PTPN13 like Y-linked 2)
- RAD51 (RAD51 recombinase)
- RAD51C (RAD51 paralog C)
- RBMY1A1 (RNA binding motif protein Y-linked family 1 member A1)
- RFWD3 (ring finger and WD repeat domain 3)
- RPS4Y2 (ribosomal protein S4 Y-linked 2)
- SCP2 (sterol carrier protein 2)
- SEMA3A (semaphorin 3A)
- SLC26A8 (solute carrier family 26 member 8)
- SLC29A3 (solute carrier family 29 member 3)
- SLX4 (SLX4 structure-specific endonuclease subunit)
- SOHLH1 (spermatogenesis and oogenesis specific basic helix-loop-helix 1)
- SOX5 (SRY-box transcription factor 5)
- SOX9 (SRY-box transcription factor 9)
- SPINK2 (serine peptidase inhibitor Kazal type 2)
- SRY (sex determining region Y)
- STAR (steroidogenic acute regulatory protein)
- STEAP3 (STEAP3 metalloreductase)
- STK11 (serine/threonine kinase 11)
- STRC (stereocilin)
- SYCP3 (synaptonemal complex protein 3)
- TAF4B (TATA-box binding protein associated factor 4b)
- TDRD9 (tudor domain containing 9)
- TEX11 (testis expressed 11)
- TEX14 (testis expressed 14, intercellular bridge forming factor)
- TEX15 (testis expressed 15, meiosis and synapsis associated)
- TXNRD2 (thioredoxin reductase 2)
- UBE2T (ubiquitin conjugating enzyme E2 T)
- USP9Y (ubiquitin specific peptidase 9 Y-linked)
- VAMP7 (vesicle associated membrane protein 7)
- VCY (variable charge Y-linked)
- WT1 (WT1 transcription factor)
- WWOX (WW domain containing oxidoreductase)
- XKRY (XK related, Y-linked (pseudogene))
- XRCC2 (X-ray repair cross complementing 2)
- ZFPM2 (zinc finger protein, FOG family member 2)
- ZMYND15 (zinc finger MYND-type containing 15)
